# Elevated creatine kinase after exercise

Organism: Homo sapiens
Source: Human Phenotype Ontology gene annotations

Genes with this phenotype in their diseases (14):
- CACNA1S (calcium voltage-gated channel subunit alpha1 S): Malignant hyperthermia of anesthesia (ORPHA:423, occasional)
- SLC25A20 (solute carrier family 25 member 20): Carnitine-acylcarnitine translocase deficiency (ORPHA:159, very frequent)
- DAG1 (dystroglycan 1): Isolated asymptomatic elevation of creatine phosphokinase (ORPHA:206599)
- LDHA (lactate dehydrogenase A): Glycogen storage disease due to lactate dehydrogenase M-subunit deficiency (ORPHA:284426, frequent)
- AMPD1 (adenosine monophosphate deaminase 1): Adenosine monophosphate deaminase deficiency (ORPHA:45)
- DNA2 (DNA replication helicase/nuclease 2): DNA2-related mitochondrial DNA deletion syndrome (ORPHA:352470, frequent)
- ACAD9 (acyl-CoA dehydrogenase family member 9): Acyl-CoA dehydrogenase 9 deficiency (ORPHA:99901, frequent)
- CAV3 (caveolin 3): Isolated asymptomatic elevation of creatine phosphokinase (ORPHA:206599)
- DPM3 (dolichyl-phosphate mannosyltransferase subunit 3, regulatory): DPM3-CDG (ORPHA:263494, frequent)
- ANO5 (anoctamin 5): Isolated asymptomatic elevation of creatine phosphokinase (ORPHA:206599)
- AMPD3 (adenosine monophosphate deaminase 3): Adenosine monophosphate deaminase deficiency (ORPHA:45)
- ENO3 (enolase 3): Glycogen storage disease due to muscle beta-enolase deficiency (ORPHA:99849, very frequent)
- ALDOA (aldolase, fructose-bisphosphate A): Glycogen storage disease due to aldolase A deficiency (ORPHA:57, frequent)
- RYR1 (ryanodine receptor 1): Malignant hyperthermia of anesthesia (ORPHA:423, occasional)

Identifier: HP:0008331
Synonyms: Elevated CK after exercise; Elevated CPK after exercise; Elevated creatine phosphokinase after exercise; Elevated phospho-CK after exercise; Elevated phospho-creatine kinase after exercise; Increased CK after exercise
Parent terms: is a Elevated circulating creatine kinase activity
